Organism: Homo sapiens
Source: Harmonizome dataset GO Molecular Function Annotations 2025
Set type: molecular function
Association: gene-molecular function associations from curated gene annotations
Measurement: association by literature curation

Genes (93):
FGF23, EGF, IL6, CSHL1, BDNF, FGF16, JAG2, HBEGF, FGF8, ADA2, IL12A, IL10, CLCF1, CXCL1, JAG1, IL2, FGF21, FGF19, CSF1, BMP2, FGF6, BMP7, AMELX, CRIPTO3, EREG,
GDF2, FGF5, INHBA, PSPN, ENDOU, CSF3, LIF, THPO, AMBN, IL11, FGF1, AREG, IGF2, REG1A, TTF2, NRTN, VEGFB, FGF17, CSH2, CCM2, GH1, OSGIN2, INHA, EPGN, FGF10,
CNTF, FGF18, CSPG5, IGF1, BMP10, ARTN, GH2, NRG1, TGFA, MDK, NTF4, OSGIN1, PDGFB, VEGFD, FGF13, PGF, VEGFC, ANGPTL3, GRN, LACRT, AGXT, CLEC11A, NTF3, IL4, NRG3,
FGF7, SOS1, TGFB1, FGF3, FGF4, PTN, CSH1, FGF9, IL7, DKK1, FGF22, IL12B, VEGFA, GDNF, NGF, FGF20, PDGFA, BTC

Gene list: growth factor activity
The function that stimulates a cell to grow or proliferate. Most growth factors have other actions besides the induction of cell growth or proliferation. (Gene Ontology, GO_0008083)
Link: http://amigo.geneontology.org/amigo/term/GO:0008083
